# PMC5519008 F2

Organism: Homo sapiens
Source: Enrichr library PFOCR Pathways 2023
Set type: genes read from a pathway figure of a published paper
Resource: https://pfocr.wikipathways.org/

Genes (10):
ADA, ADO, ADSS2, CIT, CS, EDA, GLUL, MAL, ME1, ME2

Study: PMC5519008
